thymoma
Xenopus tropicalis, Alliance of Genome Resources disease annotations

A thymus cancer that derives from epithelial cells located in the thymus. The tumor cells in a thymoma look similar to the normal cells of the thymus, grow slowly, and rarely spread beyond the thymus.

Identifier: DOID:3275
Synonyms: thymomas
Parent terms: is a thymus cancer; is a Complex and Mixed Neoplasms
Evidence codes: IEA electronic annotation

Associated genes (2):
- aqp4 (aquaporin 4): marker via orthology, IEA based on AQP4 (Hsa)
- LOC100487834 (aquaporin-4): marker via orthology, IEA based on AQP4 (Hsa)
